HDHD2 (Homo sapiens): relations recorded in curated interaction databases

HDHD2 interacts with ADGRB2 (HPRD) [PMID 16169070]; CFD (HPRD) [PMID 16169070]; CRMP1 (HPRD) [PMID 16169070]; DTD2 (BioGRID) [PMID 22939629]; DVL1 (HPRD) [PMID 16169070]; EPHB6 (HPRD) [PMID 16169070]; FSD1 (IntAct/BioGRID) [PMID 28514442, 33961781]; H1-3 (IntAct/BioGRID) [PMID 28514442]; HDLBP (IntAct/BioGRID) [PMID 28514442]; HRAS (IntAct/BioGRID) [PMID 28514442]; LHPP (BioGRID) [PMID 26186194, 33961781]; LUC7L2 (HPRD) [PMID 16169070]; MAPT (IntAct) [PMID 35063084]; MEOX2 (IntAct/BioGRID) [PMID 25416956]; MGST2 (HPRD) [PMID 16169070]; PIP5K1C (HPRD) [PMID 16169070]; PRKN (BioGRID) [PMID 35256949]; PRNP (IntAct/BioGRID) [PMID 29791485]; SOD2 (HPRD) [PMID 16169070]; SPANXN4 (BioGRID) [PMID 33961781]; TARBP2 (HPRD) [PMID 16169070]; TRAPPC11 (HPRD) [PMID 16169070]; TRIM67 (BioGRID) [PMID 36215168]; TULP3 (BioGRID) [PMID 33187986]; UQCRB (BioGRID) [PMID 33961781].
HDHD2 interacts with ZNF512B (BioGRID) [PMID 33961781].